Phenotype: abnormal cardiac muscle cell glucose uptake
Species: Mus musculus
Database: Mouse Genome Informatics, Mammalian Phenotype annotations of single-gene genotypes
Description: anomalous ability of the cells of the heart muscle to take in glucose
Identifier: MP:0004039
Parent terms: is a abnormal cardiovascular system physiology; is a abnormal muscle cell glucose uptake
Child terms with annotated genes: increased cardiac muscle cell glucose uptake (7); decreased cardiac muscle cell glucose uptake (2)

Genes whose perturbation gives this phenotype (1):
- Lmbrd1 (LMBR1 domain containing 1): Lmbrd1<tm1.1Ntum>/Lmbrd1<+> PMID:24078630

Further genes annotated to more specific terms (8):
- C2cd5 (C2 calcium-dependent domain containing 5)
- Txnip (thioredoxin interacting protein)
- Fabp3 (fatty acid binding protein 3, muscle and heart)
- Plin5 (perilipin 5)
- Cd36 (CD36 molecule)
- Thra (thyroid hormone receptor alpha)
- Epm2a (epilepsy, progressive myoclonic epilepsy, type 2 gene alpha)
- Thrb (thyroid hormone receptor beta)
